Gene set: granulocyte differentiation (GO:0030851)
Species: Danio rerio
Database: FishEnrichr library GO Biological Process 2018
Set type: genes annotated to a Gene Ontology biological process

Genes (24):
ncoa2, satb1b, cebpa, cfap251, etsrp, ncor2, csf3r, pbx1a, jagn1b, smarcd2, brf1a, spi1b, usb1, ncor1, plcg1, csf3a, jagn1a, lef1, gata1a, sbds, csf3b, ada2b, meis1b, runx1
